# Stromule

Organism: Homo sapiens
Source: Harmonizome dataset COMPARTMENTS Text-mining Protein Localization Evidence Scores 2025
Set type: cellular component
Association: protein-cellular component associations from automated text-mining of biomedical literature
Measurement: association by text-mining

Thin filamentous structure extending from the surface of all plastid types examined so far, including chloroplast, proplastid, etioplast, leucoplast, amyloplast, and chromoplast. In general, stromules are more abundant in tissues containing non-green plastids, and in cells containing smaller plastids. The primary function of stromules is still unresolved, although the presence of stromules markedly increases the plastid surface area, potentially increasing transport to and from the cytosol. Other functions of stromules, such as transfer of macromolecules between plastids and starch granule formation in cereal endosperm, may be restricted to particular tissues and cell types. (Gene Ontology, GO_0010319)

Genes (318):
NRIP1, CHMP1A, FDX2, GABARAPL2, GABARAPL1, RIPK1, KDELR1, SLC25A1, GGPS1, PEX11A, GLIS3, OPHN1, YME1L1, PRPF19, FHDC1, GLRX, EXD2, OSTF1, TXN2, NBR1, FBXO9, PEX11B, ATG7, SNRK, PEX10,
GOLPH3, ZNF346, WIPI1, ABCA9, CHMP1B, RPS2, ATG4A, DEFB132, GABARAP, MYB, BPNT1, MAP4, ATG101, PEX6, TUBGCP6, TAC4, PRPF38B, PEX5, SAPCD1, PEX19, REPS1, SPIN4, HPGDS, GLRX2, TKTL2,
MAP2K2, ZNF823, HSPD1, RTP1, AMIGO1, RAD51, SLC20A1, TKTL1, TKT, PGM1, PXMP2, SARS1, INPP1, CALCOCO1, ADI1, WIPI2, SARS2, CIRBP, ATG12, BCO1, PCDHGA5, FRK, IMMT, UBQLN2, TUBA3D,
SAR1A, ADCY10, RTN1, LOC102724560, ADH5, HSPA4, GIN1, UBQLN1, MTERF1, APEX1, EPN1, AGO1, ZNF12, MAPK4, SERPINA4, TMEM37, TUBA1C, PFDN4, NDN, SLC2A5, ENPP1, XRN2, AKR1B10, DNAL1, MAPK6,
HAO1, RTN2, RMND5B, LGALS1, TFPI, F12, TUBA3E, ERVMER34-1, TUBAL3, SKP1, UGP2, PRH1, CLIP1, NADK, PEX14, MSRB1, KPNA1, PEX3, TSPO, GSR, PRH2, ATG5, PIN4, GPR108, CNEP1R1,
CLPP, ZNF354A, NUDT4, PLS1, NUFIP1, CYP1A2, BIN2, SFRP4, ULK1, TUBA8, PGRMC2, MAP2K5, PCDHB16, ATG10, EXOC3, XDH, QSOX1, PFN3, CORO1C, HSPA8, MUL1, HEBP1, SAMM50, CDC42SE1, MYH14,
MAP1LC3A, AHCY, GLYCTK, BFSP2, PSMD4, ACOX1, TPRA1, FIS1, GPR107, ACSL1, H2BC21, FXN, SNAP91, H2BK1, PEX16, H2BW2, H2BW1, H2BC12L, H2BC13, FSD1, H2BC18, H2BC14, H2BC9, H2BC26, H2BC17,
IDI1, H2BC15, H2BC3, HSP90AB1, H2BC11, MRPS6, H2BC12, SLC25A36, FPGT, H2BC4, H2BC1, LTO1, H2BC5, PADI4, TUBA1B, VTI1B, PNPLA5, WASF2, ATG3, PCDHA10, ACBD4, DRAP1, UBL4A, CRCP, PEX11G,
PHGDH, CDC42SE2, SPCS3, UBAC2, MATN3, EMG1, GLUL, TSTD1, NUDT3, HADHB, MAP1LC3B2, HBS1L, MYC, PEX7, SNX12, DMWD, MAP1LC3B, MRPL11, HSP90AA1, MVB12A, UBAP2, DNAJC22, DNAH8, PFN4, TUBA4A,
TUBA1A, ATL2, CALM3, SQSTM1, DDX28, BAK1, ESYT3, CST8, TLN2, SUMO4, SEC16A, PYDC1, ATG4B, RPS6KA2, NECTIN3, RBMS2, QSOX2, PRODH, RALA, CTDNEP1, PDZD4, NIPSNAP2, TLN1, RHOT2, ERN2,
SRD5A3, DNAH3, FYCO1, SLC48A1, CALR, ATL3, PCBD1, ACO1, CD163L1, RBM27, TOMM20, RETREG1, NIPSNAP1, FDXR, PALD1, UROS, CRY1, GIPC1, PFN1, FMO1, PTPRA, PPBP, PXDNL, GAPDH, PXDN,
STARD7, PREB, AK3, SCAMP2, SLC25A38, AKR7A2, RPS6KA3, DCP2, EXOC2, TRIO, DDN, TOMM40, GDPGP1, ABCD2, PIK3R4, SLC35B2, RAP2A, AGO4, DDRGK1, IVD, DNM1, GPHA2, UBE3A, CLYBL, WAS,
DUSP9, CHD3, EVA1A, NOX1, BBX, PEX26, NPR1, DCAF6, GPX7, PPT2, MAML2, AMT, TAX1BP1, ZFYVE1, FBF1, ALDH7A1, FDX1, CD300C

Link: http://amigo.geneontology.org/amigo/term/GO:0010319
